Organism: Escherichia coli K-12
Source: Gene Ontology annotations
Aspect: biological process
Evidence codes: EXP inferred from experiment; IBA biological aspect of ancestor; IDA direct assay; IEA electronic annotation; IMP mutant phenotype

Genes annotated directly (2):
- alaE (L-alanine exporter): involved in, EXP PMID:21531828; IEA
- yddG (amino acid exporter YddG): acts upstream of or within, IDA PMID:27281193; IMP PMID:27281193 | involved in, IBA

Further genes annotated to more specific terms (5):
- bcr (multidrug efflux pump Bcr)
- cydC (heme ABC transporter subunit CydC)
- cydD (heme ABC transporter subunit CydD)
- eamA (cysteine/O-acetylserine exporter EamA)
- eamB (cysteine/O-acetylserine exporter EamB)

GO term: amino acid export across plasma membrane
The directed movement of amino acids from inside of a cell, across the plasma membrane and into the extracellular region.
Identifier: GO:0032973
Synonyms: amino acid efflux
Parent terms: is a amino acid transmembrane transport; is a export across plasma membrane
Child terms with annotated genes: L-cysteine export across plasma membrane (5)
